Organism: Nakaseomyces glabratus CBS 138
Source: Gene Ontology annotations
Aspect: molecular function
Evidence codes: IEA electronic annotation

Genes annotated directly (2):
- AUS1 (ATP-binding cassette sterol transporter AUS1): enables, IEA
- PDR12 (ATP-binding cassette multidrug transporter PDR12): enables, IEA

Further genes annotated to more specific terms (30):
- ADP1 (putative ATP-dependent permease ADP1)
- ATM1 (ATP-binding cassette Fe/S cluster precursor transporter ATM1)
- CAGL0A01133g
- CAGL0D04048g
- CAGL0E03355g
- CAGL0E03982g
- CAGL0E05346g
- CAGL0E06204g
- CAGL0F08987g
- CAGL0H03938g
- CAGL0I01562g
- CAGL0J00627g
- CAGL0J01870g
- CAGL0L01419g
- CAGL0L05126g
- CAGL0M11308g
- CDR1 (pleiotropic drug resistance family ABC transporter)
- ENA1
- MDL1 (ATP-binding cassette permease MDL1)
- PDH1 (putative 2-methylcitrate dehydratase)
- PXA1 (ATP-binding cassette long-chain fatty acid transporter PXA1)
- PXA2 (ATP-binding cassette long-chain fatty acid transporter PXA2)
- ROA1
- SNQ2 (pleiotropic drug resistance family ABC transporter)
- STE6 (ATP-binding cassette a-factor transporter STE6)
- VMA1 (H(+)-transporting V1 sector ATPase subunit A)
- VMA13 (H(+)-transporting V1 sector ATPase subunit H)
- YBT1 (YBT1)
- YCF1 (ATP-binding cassette glutathione S-conjugate transporter YCF1)
- YOR1 (ATP-binding cassette transporter YOR1)

GO term: ATPase-coupled transmembrane transporter activity
Primary active transporter of a solute across a membrane, via the reaction: ATP + H2O = ADP + phosphate, to directly drive the transport of a substance across a membrane. The transport protein may be transiently phosphorylated (P-type transporters), or not (ABC-type transporters and other families of transporters). Primary active transport occurs up the solute's concentration gradient and is driven by a primary energy source.
Identifier: GO:0042626
Synonyms: ATP-coupled transmembrane transporter activity; ATP-dependent transmembrane transporter activity; ATPase activity, coupled to transmembrane movement of substances
Parent terms: is a primary active transmembrane transporter activity; is a ATP-dependent activity
Child terms with annotated genes: ATPase-coupled monoatomic cation transmembrane transporter activity (13); ATPase-coupled lipid transmembrane transporter activity (1); ATPase-coupled ion transmembrane transporter activity (10); P-type transmembrane transporter activity (3); ABC-type transporter activity (18)
